Organism: Candida parapsilosis CDC317
Source: Gene Ontology annotations
Aspect: biological process
Evidence codes: IEA electronic annotation

Genes annotated directly (2):
- FOL1 (trifunctional dihydropteroate synthetase/dihydrohydroxymethylpterin pyrophosphokinase/dihydroneopterin aldolase): acts upstream of or within, IEA
- CPAR2_212740 (tetrahydrofolate synthase): acts upstream of or within, IEA

Further genes annotated to more specific terms (4):
CPAR2_101130 MIS11 SHM1 SHM2

GO term: folic acid-containing compound biosynthetic process
The chemical reactions and pathways resulting in the formation of folic acid and its derivatives.
Identifier: GO:0009396
Synonyms: folate and derivative biosynthesis; folate and derivative biosynthetic process; folate-containing compound biosynthesis; folate-containing compound biosynthetic process; folic acid and derivative biosynthesis; folic acid and derivative biosynthetic process
Parent terms: is a folic acid-containing compound metabolic process; is a modified amino acid biosynthetic process; is a pteridine-containing compound biosynthetic process
Child terms with annotated genes: tetrahydrofolate biosynthetic process (4)
